# regulation of signaling

Organism: Homo sapiens
Source: Harmonizome dataset GO Biological Process Annotations 2015
Set type: biological process

Any process that modulates the frequency, rate or extent of a signaling process. (Gene Ontology, GO_0023051)

Genes (2561):
A2M, AACS, AAK1, ABCA1, ABCA7, ABCC8, ABHD6, ABL1, ABL2, ABR, ABRA, ACAA2, ACE2, ACHE, ACKR3, ACOD1, ACP3, ACTN2, ACVR1, ACVR1B, ACVR1C, ACVR2A, ACVR2B, ACVRL1, ADA,
ADAM17, ADAM8, ADAM9, ADAMTS12, ADAMTS20, ADAMTS3, ADAMTSL2, ADAR, ADCYAP1, ADGRA2, ADGRG1, ADH7, ADIPOQ, ADIPOR1, ADORA1, ADORA2B, ADORA3, ADRA1A, ADRA1B, ADRA2A, ADRA2B, ADRA2C, ADRB1, ADRB2, ADRB3,
AFAP1, AFAP1L2, AGPAT1, AGPAT2, AGRN, AGT, AGTR2, AHSG, AIDA, AIP, AJUBA, AKAP10, AKAP11, AKAP12, AKAP13, AKAP3, AKAP4, AKAP5, AKAP6, AKR1C2, AKR1C3, AKT1, AKT1S1, ALK, ALOX12B,
ALOX15, ALOX15B, ALS2, AMBP, AMER1, AMER2, AMHR2, ANAPC2, ANGPT1, ANK2, ANKRD1, ANKRD17, ANKRD26, ANKRD54, ANKRD6, ANXA2, AP1AR, AP2A1, AP2A2, AP2B1, AP2M1, AP2S1, APAF1, APC, APC2,
APCDD1, APIP, APLP2, APOA1, APOC3, APOD, APOE, APOL3, APP, AR, ARAF, ARAP1, ARAP2, ARAP3, ARC, ARF1, ARF6, ARHGAP1, ARHGAP10, ARHGAP11A, ARHGAP11B, ARHGAP12, ARHGAP15, ARHGAP17, ARHGAP18,
ARHGAP19, ARHGAP20, ARHGAP22, ARHGAP23, ARHGAP24, ARHGAP25, ARHGAP26, ARHGAP29, ARHGAP30, ARHGAP31, ARHGAP32, ARHGAP33, ARHGAP35, ARHGAP36, ARHGAP39, ARHGAP4, ARHGAP44, ARHGAP45, ARHGAP5, ARHGAP6, ARHGAP8, ARHGAP9, ARHGDIA, ARHGDIB, ARHGDIG,
ARHGEF1, ARHGEF11, ARHGEF12, ARHGEF16, ARHGEF17, ARHGEF18, ARHGEF2, ARHGEF3, ARHGEF6, ARHGEF7, ARHGEF9, ARL2BP, ARL6, ARL6IP5, ARNT, ARRB1, ARRB2, ARRDC3, ASCL1, ASH1L, ASPM, ASPN, ASPNAT, ASXL1, ASXL2,
ATAD1, ATM, ATP2B2, ATP2B4, ATP2C1, ATP5IF1, ATP6AP1, ATP6AP2, ATP6V0C, ATP6V1C2, ATR, ATXN1, ATXN7, AURKC, AVP, AVPI1, AVPR1A, AXIN1, AXIN2, AXL, BAD, BAG4, BAG5, BAIAP2, BAIAP2L1,
BAK1, BAMBI, BANK1, BARX1, BAX, BAZ1B, BCAP31, BCHE, BCL10, BCL2, BCL2A1, BCL2L1, BCL2L10, BCL2L11, BCL2L12, BCL2L2, BCL3, BCL6, BCL9, BCL9L, BCLAF1, BCR, BDKRB2, BDNF, BECN2,
BEND6, BICC1, BICD1, BID, BIK, BIRC2, BIRC3, BIRC5, BIRC6, BIRC7, BIRC8, BLK, BLNK, BMAL1, BMF, BMP10, BMP15, BMP2, BMP3, BMP4, BMP5, BMP6, BMP7, BMP8A, BMP8B,
BMPER, BMPR1A, BMPR1B, BMPR2, BNIP3, BPIFB1, BRAF, BRAP, BRCA1, BRD4, BRSK2, BST2, BTBD9, BTRC, BUB1, C18orf32, C1QBP, C1QL4, C1QTNF1, C1QTNF12, C1QTNF2, C1QTNF3, C2CD2L, C2CD3, C3,
C5, C5AR1, C5AR2, CA2, CA7, CACNA1A, CACNA1C, CACNA1D, CACNA1E, CACNA1F, CACNA2D2, CACNG2, CACNG3, CACNG4, CACNG5, CACNG7, CACNG8, CACTIN, CALB1, CALR, CAMK2A, CAMK2B, CAMK2D, CANT1, CAPN10,
CAPN3, CAPRIN2, CARD10, CARD11, CARD14, CARD19, CARD8, CARD9, CARM1, CARTPT, CASP1, CASP10, CASP2, CASP8, CAT, CAV1, CAV2, CAV3, CAVIN3, CBL, CBLB, CBLC, CBY1, CC2D1A, CCAR2,
CCBE1, CCDC22, CCKAR, CCL19, CCL2, CCL21, CCL3, CCL5, CCN1, CCN2, CCND1, CCNQ, CCNY, CCR1, CCR7, CD109, CD180, CD226, CD24, CD27, CD28, CD300A, CD36, CD38, CD3E,
CD4, CD40, CD44, CD46, CD55, CD63, CD74, CD80, CD81, CD8A, CDC20, CDC34, CDC37, CDC42, CDC42SE2, CDC73, CDH1, CDH13, CDH2, CDH3, CDK1, CDK10, CDK12, CDK14, CDK16,
CDK5, CDK5RAP3, CDKN1C, CDKN2AIP, CDKN2B, CDKN2D, CDON, CER1, CFLAR, CHAC1, CHAT, CHD5, CHD7, CHD8, CHI3L1, CHMP5, CHN1, CHN2, CHP1, CHP2, CHRD, CHRDL1, CHRDL2, CHRM3, CHRNA3,
CHRNB2, CHRNB4, CHST11, CHSY1, CHUK, CIB1, CIDEA, CIDEB, CILP, CISH, CITED1, CITED2, CLCF1, CLEC6A, CLNK, CLOCK, CLTA, CLTRN, CLU, CMKLR1, CMTM3, CMYA5, CNGA1, CNGB1, CNIH2,
CNIH3, CNKSR2, CNKSR3, CNMD, CNOT1, CNOT2, CNOT9, CNR1, CNR2, CNTF, CNTN2, CNTN4, CNTNAP1, CNTNAP4, COA8, COL1A1, COL2A1, COL3A1, COPS5, COPS8, CPEB1, CPEB3, CPLX2, CPLX3, CPLX4,
CPT1A, CRADD, CRB2, CREB1, CREB3, CREB3L1, CREBBP, CREBRF, CRH, CRHBP, CRHR1, CRHR2, CRIPAK, CRIPTO, CRK, CRKL, CRLF1, CRLF3, CRTC3, CRY1, CRY2, CSF1, CSF1R, CSF2, CSF3,
CSK, CSNK1A1, CSNK1D, CSNK1G2, CSNK2A1, CSNK2B, CSPG4, CSPG5, CTBP2, CTDNEP1, CTF1, CTH, CTHRC1, CTNNA1, CTNNB1, CTNNBIP1, CTNND1, CTNND2, CTSC, CTSH, CTTN, CUL3, CX3CL1, CX3CR1, CXCL10,
CXCL11, CXCL12, CXCL8, CXCL9, CXCR4, CXXC5, CYLD, CYP1B1, CYP26A1, CYP26B1, CYP26C1, CYP27B1, CYP7B1, CYSLTR2, DAB1, DAB2, DAB2IP, DACT1, DACT2, DACT3, DAG1, DAND5, DAPK1, DAPK2, DAPK3,
DAXX, DBH, DBI, DBN1, DBNL, DCC, DCDC2, DDIT3, DDIT4, DDIT4L, DDRGK1, DDX17, DDX3X, DDX5, DDX60, DEDD2, DEFB114, DENND1A, DENND4B, DEPDC1B, DEPDC7, DEPTOR, DGKI, DGKZ, DHRS3,
DHX58, DIPK2A, DIRAS1, DIRAS2, DISC1, DIXDC1, DKK1, DKK2, DKK3, DKK4, DLC1, DLG1, DLG4, DLK1, DLK2, DLL1, DLX1, DLX2, DLX5, DMRT1, DMTN, DNAAF4, DNAJA1, DNAJC27, DNM1L,
DOC2B, DOT1L, DRAXIN, DRD1, DRD2, DRD3, DRD4, DRD5, DSTYK, DTNBP1, DTX1, DUSP1, DUSP10, DUSP14, DUSP15, DUSP16, DUSP18, DUSP19, DUSP2, DUSP21, DUSP22, DUSP26, DUSP3, DUSP4, DUSP5,
DUSP6, DUSP7, DUSP8, DUSP9, DVL1, DVL2, DVL3, DYNC2H1, DYNLL1, DYNLL2, DYNLT1, DYRK1A, E2F1, ECE1, ECM1, ECT2, EDA, EDA2R, EDAR, EDN1, EDN3, EDNRA, EEF1D, EEF1E1, EFNA1,
EFNA5, EGF, EGFL7, EGFR, EGR1, EGR2, EI24, EID2, EIF2A, EIF2AK2, EIF2AK3, EIF4EBP2, ELANE, ELAPOR1, ELF1, ELL3, ELP2, EMD, EMP2, ENG, ENPP1, ENSA, ENTPD5, EP300, EPGN,
EPHA2, EPHA4, EPHA5, EPHA7, EPHA8, EPHB1, EPHB2, EPN1, EPO, EPS15, EPS15L1, EPS8, EPS8L1, EPS8L2, ERBB2, ERBB3, ERBB4, ERCC6, EREG, ERN1, ERP29, ERRFI1, ESM1, ESR1, ESR2,
EVC, EYA1, EZH2, F10, F2, F2R, F2RL1, F3, F7, FADD, FAF1, FAIM2, FAM110C, FAM13A, FAM13B, FAM162A, FAM20C, FAM3D, FAM89B, FAS, FASLG, FBH1, FBN1, FBN2, FBP1,
FBXL15, FBXL2, FBXO9, FBXW11, FBXW7, FCER1A, FCRL2, FCRL5, FEM1B, FER, FFAR1, FFAR2, FFAR3, FFAR4, FGA, FGB, FGD1, FGD2, FGD3, FGD4, FGF1, FGF10, FGF16, FGF18, FGF19,
FGF2, FGF20, FGF21, FGF23, FGF4, FGF9, FGFBP1, FGFBP3, FGFR1, FGFR2, FGFR3, FGFR4, FGG, FGR, FIGNL1, FIS1, FKBP1A, FKBP1B, FKBP8, FKTN, FLCN, FLNA, FLOT1, FLT1, FLT3,
FLT4, FNIP1, FNTA, FOXA1, FOXA2, FOXD1, FOXH1, FOXL1, FOXM1, FOXO1, FOXO3, FOXP1, FPR1, FRAT1, FRAT2, FRS2, FRZB, FST, FSTL3, FURIN, FUZ, FXN, FYN, FZD1, FZD10,
FZD2, FZD4, FZD5, FZD6, FZD7, FZD8, G0S2, G2E3, G3BP1, G3BP2, G6PC2, GAB1, GADD45A, GADD45B, GADD45G, GAL, GALNT11, GALR1, GAREM1, GAS1, GAS6, GATA1, GATA2, GATA3, GATA4,
GBA1, GCG, GCK, GCLC, GCLM, GCNT2, GCSAM, GDF1, GDF10, GDF11, GDF15, GDF2, GDF3, GDF5, GDF6, GDF7, GDF9, GDI1, GDI2, GDNF, GDPD5, GFAP, GFI1, GFRAL, GH1,
GHR, GHRH, GHRHR, GHRL, GHSR, GIP, GIPC1, GIPR, GIT1, GIT2, GJA1, GJA5, GLG1, GLI1, GLI2, GLI3, GLIPR2, GLIS2, GLP1R, GLRA1, GLRX2, GLUD1, GLUL, GMIP, GNA12,
GNAI2, GNAT1, GNB1, GNB5, GNG3, GNG4, GNG7, GNGT1, GOLPH3, GOLT1B, GPAT3, GPC1, GPC3, GPD1L, GPER1, GPHB5, GPLD1, GPM6B, GPR143, GPR158, GPR161, GPR183, GPR21, GPR37, GPR37L1,
GPR55, GPR68, GPRASP1, GPRC5B, GPS1, GPS2, GPSM1, GPSM3, GPX1, GRAP, GRAP2, GRB10, GRB14, GRB2, GRB7, GREM1, GREM2, GRIA1, GRID2IP, GRIK1, GRIK2, GRIK3, GRIK5, GRIN1, GRIN2A,
GRIN2B, GRINA, GRK1, GRK2, GRK3, GRK4, GRK5, GRK6, GRK7, GRM1, GRM2, GRM3, GRM4, GRM5, GRM6, GRM7, GRM8, GSC, GSDME, GSG1L, GSK3A, GSK3B, GSN, GSTP1, GSX2,
GUCA1A, GUCA1B, GUCA1C, GUCY2D, GUCY2F, GZMB, HACD3, HADH, HAND2, HAP1, HAX1, HBEGF, HCAR2, HCRT, HCST, HDAC1, HDAC2, HDAC3, HDAC6, HECW1, HERPUD1, HES1, HES5, HEXIM1, HEY1,
HEY2, HEYL, HFE, HGF, HGS, HHEX, HHIP, HIC1, HIF1A, HIF1AN, HIGD1A, HIPK1, HIPK2, HIPK3, HIPK4, HMGB2, HMGCR, HMGXB4, HMOX1, HNF1B, HNF4A, HOMER1, HOMER2, HOXA13, HPSE,
HPX, HRAS, HRC, HRG, HRH1, HRH2, HRH4, HRK, HSH2D, HSP90AB1, HSPA5, HSPB1, HTR1A, HTR1B, HTR2A, HTR2B, HTR2C, HTR6, HTRA1, HTRA2, HTRA3, HTRA4, HTT, HYAL2, HYOU1,
ICAM1, ICMT, ID1, IER3, IFI6, IFNA10, IFNA14, IFNA16, IFNA17, IFNA2, IFNA21, IFNA4, IFNA5, IFNA6, IFNA7, IFNA8, IFNAR1, IFNAR2, IFNB1, IFNG, IFNGR1, IFNGR2, IFNL1, IFT122, IFT172,
IFT20, IFT54, IFT80, IFT88, IGBP1, IGF1, IGF1R, IGF2, IGFBP1, IGFBP2, IGFBP3, IGFBP4, IGFBP5, IGFBP6, IHH, IKBKB, IKBKE, IKBKG, IL10, IL11, IL12A, IL12B, IL13, IL15, IL17F,
IL18, IL18BP, IL18R1, IL19, IL1A, IL1B, IL1RN, IL2, IL20, IL20RA, IL21, IL22RA2, IL23A, IL23R, IL24, IL26, IL3, IL31RA, IL33R, IL36RN, IL4, IL5, IL6, IL6R, IL6ST,
IL7, ILDR1, ILK, INCA1, ING2, ING5, INHA, INHBA, INHBB, INHBC, INHBE, INPP4B, INPP5B, INPP5F, INPP5K, INS, INSR, INTU, INVS, IQGAP1, IQGAP3, IRAK1, IRAK2, IRAK3, IRAK4,
IRF1, IRF3, IRF4, IRF7, IRS1, IRS2, IRS4, ISL1, ITCH, ITGA1, ITGA2, ITGA3, ITGA5, ITGA6, ITGA8, ITGAL, ITGAV, ITGB1, ITGB1BP1, ITGB3, ITM2C, ITPKA, ITPKB, ITPR1, ITPR2,
ITPR3, ITSN1, ITSN2, IVNS1ABP, JAG1, JAK1, JAK2, JAK3, JPH3, JPH4, JUP, KALRN, KANK1, KANK2, KCNA5, KCNB1, KCNC2, KCNC3, KCNC4, KCNG2, KCNJ10, KCNJ11, KCNMB4, KCNN4, KCNS3,
KCTD11, KCTD12, KCTD13, KCTD16, KCTD8, KDM1A, KDR, KHDRBS1, KIDINS220, KIF14, KIF16B, KIF26A, KIF5B, KIF7, KISS1R, KIT, KITLG, KL, KLB, KLF4, KLHL12, KLK14, KLK5, KLK6, KMT2D,
KMT5A, KRAS, KREMEN1, KREMEN2, KSR1, L1CAM, LAMA2, LAMTOR1, LAMTOR2, LAMTOR3, LAMTOR4, LAMTOR5, LANCL2, LASP1, LAT, LATS1, LATS2, LAX1, LBP, LCK, LDLRAD4, LDLRAP1, LECT2, LEF1, LEFTY1,
LEFTY2, LEMD2, LEMD3, LEP, LEPROT, LFNG, LGALS1, LGALS3, LGALS9, LGI1, LGMN, LGR4, LGR5, LGR6, LHCGR, LIF, LIMD1, LIMS1, LIMS2, LITAF, LMBRD1, LMCD1, LMNA, LMO3, LMO7,
LPAR1, LPAR2, LPAR3, LPXN, LRG1, LRIG2, LRIT3, LRP1, LRP4, LRP5, LRP6, LRP8, LRPAP1, LRRK1, LRRK2, LRRTM1, LRRTM2, LSM14A, LTBP1, LTBP4, LTBR, LTF, LURAP1, LY86, LY96,
LYN, LZTS2, MACF1, MAD2L2, MADD, MAGEA1, MAGED1, MAGI2, MAGI3, MAL, MALT1, MAP2K1, MAP2K2, MAP2K3, MAP2K4, MAP2K5, MAP2K6, MAP2K7, MAP3K1, MAP3K10, MAP3K11, MAP3K12, MAP3K13, MAP3K14, MAP3K15,
MAP3K19, MAP3K2, MAP3K20, MAP3K21, MAP3K3, MAP3K4, MAP3K5, MAP3K6, MAP3K7, MAP3K8, MAP3K9, MAP4K1, MAP4K2, MAP4K4, MAP4K5, MAPK1, MAPK10, MAPK11, MAPK14, MAPK3, MAPK7, MAPK8, MAPK8IP1, MAPK8IP2, MAPK8IP3,
MAPK9, MAPKAP1, MAPKAPK2, MAPKAPK3, MAPKAPK5, MARCKS, MARVELD3, MAS1, MAVS, MBD2, MBD5, MBIP, MC1R, MCC, MCF2, MCF2L, MCL1, MCU, MDFI, MDFIC, MDM2, MECOM, MECP2, MED1, MED12,
MED16, MEF2C, MEIS3, MEN1, MESP1, MET, METAP1, METAP2, MFF, MFN2, MFNG, MGLL, MGRN1, MIB2, MID1, MID2, MIDN, MIER1, MIF, MINK1, MISO1, MLLT11, MLLT3, MLST8, MMD2,
MMP3, MMP9, MMRN2, MNT, MOAP1, MOG, MOS, MPP7, MPV17L, MRTFA, MST1R, MSTN, MSX1, MSX2, MT3, MTCH1, MTDH, MTMR4, MTNR1B, MTOR, MUC1, MUC20, MUL1, MVB12A, MVB12B,
MVP, MYADM, MYC, MYD88, MYDGF, MYH9, MYO1C, MYO5A, MYO6, MYO9A, MYO9B, MYOC, MYOCD, MYOF, MYORG, MYRIP, NACC2, NAIP, NANOG, NANOS3, NAPA, NBR1, NCDN, NCK1, NCK2,
NCLN, NCOA2, NCOA3, NCOA5, NCOR1, NDFIP1, NDFIP2, NDRG2, NDRG4, NDUFA13, NDUFAF2, NDUFS3, NEDD4, NEDD4L, NEK1, NEK10, NEK6, NEK7, NEK8, NENF, NET1, NETO1, NETO2, NEURL1, NEUROD1,
NEUROD2, NF1, NF2, NFAM1, NFAT5, NFATC4, NFE2L2, NFKB1, NFKBIA, NFKBID, NFKBIL1, NGEF, NGF, NGFR, NHERF1, NHERF2, NISCH, NKD1, NKD2, NKX2-1, NKX2-5, NKX3-1, NKX6-1, NLE1, NLGN1,
NLGN2, NLGN3, NLGN4X, NLGN4Y, NLK, NLRC3, NLRC4, NLRC5, NLRP12, NLRP3, NLRP6, NLRX1, NMB, NME5, NMT1, NMT2, NMU, NOC2L, NOD1, NOD2, NODAL, NOG, NOL3, NONO, NOS1,
NOS1AP, NOS2, NOS3, NOTCH1, NOTCH2, NOX1, NOX4, NPFF, NPFFR2, NPHP3, NPHP4, NPNT, NPS, NPTN, NPVF, NPY2R, NPY5R, NR0B1, NR0B2, NR1D1, NR1H2, NR1H3, NR2C1, NR2E1, NR3C1,
NRARP, NRAS, NREP, NRG1, NRK, NRP1, NRXN1, NSF, NSMF, NTF3, NTRK1, NTRK2, NTRK3, NUAK1, NUAK2, NUMB, NUP62, NXN, OBSCN, OCRL, OFD1, OGA, OGT, OLFM4, ONECUT1,
ONECUT2, OPA1, OPHN1, OPRM1, OPTN, OSBPL8, OSM, OTUD7B, OTX2, OXCT1, OXT, OXTR, P2RX2, P2RX3, P2RX4, P2RX5, P2RX7, P2RY1, P4HB, PADI2, PAFAH1B1, PAG1, PAK1, PAK1IP1, PAK2,
PAK3, PAK5, PALM, PALM3, PAQR3, PARK7, PARL, PARP1, PASK, PATE4, PAWR, PAX6, PAX8, PBK, PBLD, PCGF2, PCK2, PCSK1, PCSK6, PCSK9, PDCD10, PDCD4, PDCD5, PDCD6, PDCD7,
PDCL, PDE10A, PDE3B, PDE4A, PDE4D, PDE5A, PDE6A, PDE6B, PDE6G, PDE6H, PDE8B, PDGFA, PDGFB, PDGFRA, PDGFRB, PDIA2, PDIA3, PDILT, PDPK1, PDX1, PEA15, PEG10, PELI1, PELI2, PELI3,
PER1, PER2, PEX5L, PF4, PFDN5, PFKFB2, PFKL, PFKM, PFN2, PGAP2, PHACTR4, PHB1, PHB2, PHF14, PHIP, PHLDA3, PHPT1, PIAS1, PIAS2, PIAS4, PICK1, PID1, PIDD1, PIGU, PIK3AP1,
PIK3CB, PIK3CG, PIK3IP1, PIK3R1, PIK3R2, PIK3R5, PIK3R6, PIM2, PIM3, PIN1, PINK1, PJA2, PKD2, PKHD1, PKN1, PLA2G1B, PLA2G2A, PLA2G5, PLA2G6, PLA2R1, PLAGL2, PLAT, PLAU, PLAUR, PLCB1,
PLCE1, PLCG1, PLCL1, PLCL2, PLEK, PLEKHA1, PLEKHF1, PLEKHG2, PLEKHG5, PLIN5, PLK2, PLPP3, PLSCR1, PLXNB1, PMAIP1, PMEPA1, PML, PNKD, POGLUT1, POMC, POPDC1, POR, POSTN, POU1F1, PPARD,
PPARG, PPARGC1A, PPARGC1B, PPEF1, PPEF2, PPFIA3, PPIF, PPM1A, PPM1B, PPP1CA, PPP1CB, PPP1CC, PPP1R15A, PPP1R16B, PPP1R2, PPP1R9B, PPP2CA, PPP2CB, PPP2R1A, PPP2R1B, PPP3CA, PPP3CB, PPP3CC, PPP3R1, PPP5C,
PRAME, PRAMEF1, PRAMEF15, PRAMEF16, PRAMEF17, PRAMEF2, PRAMEF22, PRAMEF6, PRCP, PRDM1, PRDM14, PRDM16, PRDX1, PRELID1, PRICKLE1, PRKAA1, PRKAA2, PRKACA, PRKACB, PRKACG, PRKAR1A, PRKAR1B, PRKAR2A, PRKAR2B, PRKCA,
PRKCB, PRKCD, PRKCE, PRKCH, PRKCQ, PRKCZ, PRKD1, PRKD2, PRKN, PRKRA, PRL, PRMT2, PRNP, PROK1, PROK2, PRR5, PRR5L, PRRX1, PRRX2, PSAP, PSEN1, PSEN2, PSMA1, PSMA2, PSMA3,
PSMA4, PSMA5, PSMA6, PSMA7, PSMA8, PSMB1, PSMB10, PSMB11, PSMB2, PSMB3, PSMB4, PSMB5, PSMB6, PSMB7, PSMB8, PSMB9, PSMC1, PSMC2, PSMC3, PSMC4, PSMC5, PSMC6, PSMD1, PSMD10, PSMD11,
PSMD12, PSMD13, PSMD14, PSMD2, PSMD3, PSMD4, PSMD5, PSMD6, PSMD7, PSMD8, PSMD9, PSME1, PSME2, PSME3, PSME4, PSMF1, PTCH1, PTCH2, PTEN, PTGDR2, PTGIR, PTGIS, PTGS2, PTH, PTK2,
PTK2B, PTPN1, PTPN11, PTPN13, PTPN2, PTPN22, PTPN6, PTPRC, PTPRE, PTPRJ, PTPRO, PTPRR, PXDN, PXK, PXN, PYCARD, RAB11A, RAB11FIP1, RAB11FIP3, RAB11FIP5, RAB23, RAB3A, RAB3B, RAB3GAP1, RAB5A,
RAB7A, RAB7B, RAB8A, RAB8B, RABGEF1, RAC1, RAC2, RAC3, RACGAP1, RACK1, RAD9A, RAF1, RALBP1, RALGPS1, RAMP1, RAMP2, RAMP3, RANBP9, RAP1A, RAP1B, RAP2A, RAPGEF1, RAPGEF2, RAPGEF3, RAPGEF4,
RAPSN, RARA, RASA1, RASA2, RASA3, RASA4, RASAL1, RASAL2, RASAL3, RASD2, RASGEF1A, RASGRF1, RASGRF2, RASGRP1, RASGRP4, RASL10B, RASSF2, RB1, RB1CC1, RBCK1, RBP4, RBPJ, RBPMS, RBX1, RC3H1,
RC3H2, RCAN1, RCAN2, RCAN3, RCVRN, RDH11, REL, RELA, RELN, REN, REST, RET, RETN, RFFL, RFNG, RFX3, RFX4, RFX6, RGN, RGS1, RGS10, RGS11, RGS12, RGS13, RGS14,
RGS16, RGS17, RGS18, RGS19, RGS2, RGS20, RGS21, RGS22, RGS3, RGS4, RGS5, RGS6, RGS7, RGS7BP, RGS8, RGS9, RGS9BP, RGSL1, RHBDF1, RHEB, RHO, RHOA, RHOB, RHOBTB1, RHOBTB2,
RHOC, RHOD, RHOF, RHOG, RHOH, RHOJ, RHOQ, RHOT1, RHOT2, RHOU, RHOV, RIC8B, RICTOR, RIMS1, RIMS3, RIMS4, RIN1, RINT1, RIPK1, RIPK2, RIPK3, RITA1, RMP64, RNF111, RNF115,
RNF126, RNF14, RNF146, RNF149, RNF220, RNF31, RNF34, RNF41, RNF43, RNF6, ROBO1, ROR2, RORA, ROS1, RPGRIP1L, RPH3AL, RPS27A, RPS3, RPS6KA6, RPS6KB1, RPTOR, RRAGA, RRAGB, RRAGC, RRAGD,
RRAS, RRM2B, RRN3, RS1, RSAD2, RSPO1, RSPO2, RSPO3, RSPO4, RUNX1, RUNX2, RUNX3, RUSC1, RWDD3, RYK, RYR2, S100A12, S100A13, S100A4, S100A7, S100A8, S100A9, S100B, S1PR2, SAA1,
SAG, SALL1, SALL3, SASH1, SBK2, SCAI, SCG2, SCG5, SCIMP, SCRIB, SCRT2, SCYL2, SDCBP, SDHAF2, SEC11A, SEC11C, SECTM1, SELENOS, SELP, SEMA4C, SEMA4D, SEMA5A, SEMA7A, SENP2, SEPTIN4,
SEPTIN5, SERINC3, SERP1, SERPINA12, SERPINB3, SERPINE1, SERPINE2, SERPINF2, SESN1, SESN3, SEZ6, SEZ6L, SFN, SFPQ, SFRP1, SFRP2, SFRP4, SFRP5, SGMS1, SGSM3, SH2B2, SH2D1A, SH2D2A, SH2D3A, SH2D3C,
SH3BGR, SH3BGRL, SH3BP2, SH3BP4, SH3GL2, SH3KBP1, SH3RF1, SH3TC2, SHANK1, SHANK2, SHANK3, SHARPIN, SHB, SHC1, SHC2, SHH, SHISA5, SHISA9, SHOC2, SHOX2, SIAH1, SIAH2, SIDT2, SIGIRR, SIGLEC1,
SIK2, SIPA1L1, SIRT1, SIRT4, SIX3, SKAP1, SKAP2, SKI, SKIL, SKOR1, SKOR2, SKP2, SLA, SLA2, SLC16A1, SLC1A3, SLC20A1, SLC24A2, SLC25A4, SLC25A5, SLC25A6, SLC2A1, SLC2A2, SLC30A1, SLC30A8,
SLC35B2, SLC35C1, SLC35F6, SLC35H1, SLC38A9, SLC44A2, SLC6A1, SLC6A4, SLC8B1, SLC9A1, SLC9A6, SLIT2, SLIT3, SMAD2, SMAD3, SMAD4, SMAD6, SMAD7, SMARCA4, SMO, SMPD1, SMURF1, SMURF2, SMYD2, SNAI1,
SNAI2, SNAP25, SNAP47, SNCA, SNCAIP, SNCG, SNF8, SNW1, SNX13, SNX14, SNX25, SNX3, SNX4, SNX6, SOCS1, SOCS2, SOCS3, SOCS4, SOCS5, SOCS6, SOCS7, SOD1, SOD2, SORBS1, SORBS3,
SORL1, SOS1, SOS2, SOST, SOSTDC1, SOX10, SOX11, SOX17, SOX2, SOX4, SOX7, SOX9, SP100, SPAG9, SPART, SPCS1, SPCS2, SPCS3, SPHK1, SPHKAP, SPIN1, SPINK1, SPOP, SPRED1, SPRED2,
SPRED3, SPRY1, SPRY2, SPRY3, SPRY4, SQSTM1, SRA1, SRC, SREBF1, SRF, SRGAP1, SRGAP2, SRGAP3, SRI, SRPX, SSTR3, SSTR4, SSTR5, SSX2IP, ST20, STAM, STAM2, STAMBP, STAP1, STAR,
STARD10, STARD13, STARD8, STAT1, STAT2, STAT3, STEAP3, STK11, STK16, STK25, STK3, STK36, STK38, STK4, STK40, STMN3, STRA6, STRADB, STRAP, STRN3, STUB1, STX1A, STX1B, STX3, STX4,
STXBP1, STXBP4, STXBP5L, STYX, SUFU, SULF1, SULF2, SUMO1, SYBU, SYDE1, SYDE2, SYK, SYN1, SYN3, SYNGAP1, SYNGR1, SYNJ1, SYNJ2BP, SYP, SYT1, SYT11, SYT5, SYT7, SYT9, SYTL4,
SYVN1, TAB1, TAB2, TAB3, TAC1, TACR1, TACR2, TAF9, TAF9B, TAGAP, TAOK1, TAOK2, TAOK3, TARDBP, TAX1BP3, TBC1D10C, TBC1D7, TBK1, TBX1, TBX18, TBX20, TCF21, TCF7L1, TCF7L2, TCTN1,
TEK, TELO2, TENM1, TERF2IP, TERT, TESPA1, TFAP2A, TFAP2B, TFAP4, TFDP1, TFF2, TFG, TGFA, TGFB1, TGFB1I1, TGFB2, TGFB3, TGFBR1, TGFBR2, TGFBR3, TGIF1, TGM2, THBS1, THPO, THRA,
THY1, TIAM1, TIAM2, TICAM1, TIMP1, TIMP2, TIPE1, TIRAP, TLE1, TLE2, TLE5, TLR2, TLR3, TLR4, TLR5, TLR6, TLR7, TLR9, TMBIM1, TMBIM4, TMBIM6, TMC8, TMED4, TMEM101, TMEM102,
TMEM127, TMEM161A, TMEM198, TMEM204, TMEM237, TMEM9B, TMF1, TMOD2, TMPRSS6, TNF, TNFAIP1, TNFAIP3, TNFRSF10A, TNFRSF10B, TNFRSF11A, TNFRSF12A, TNFRSF19, TNFRSF1A, TNFSF10, TNFSF11, TNFSF14, TNFSF15, TNIK, TNIP1, TNIP2,
TNIP3, TNK1, TNKS, TNKS2, TNR, TNXB, TOB1, TOR1A, TP53, TP53BP2, TP53INP1, TP63, TP73, TPD52L1, TPT1, TRABD2A, TRABD2B, TRADD, TRAF1, TRAF2, TRAF3IP2, TRAF4, TRAF5, TRAF6, TRAF7,
TRAIP, TRAP1, TRAT1, TRDN, TREM2, TRH, TRIAP1, TRIB1, TRIB2, TRIB3, TRIM13, TRIM15, TRIM16, TRIM22, TRIM24, TRIM25, TRIM32, TRIM33, TRIM38, TRIM39, TRIM40, TRIM5, TRIM59, TRIM62, TRIM67,
TRIM68, TRIM8, TRIO, TRIP10, TRIP6, TRPM4, TRPS1, TSC1, TSC2, TSG101, TSKU, TSPAN14, TSPAN15, TSPAN5, TSPAN6, TSPYL2, TSPYL5, TSSK3, TSSK4, TSSK6, TTC21B, TTI1, TTK, TULP3, TUT4,
TWIST1, TWSG1, TXK, TXN, TYK2, TYRO3, UACA, UBA5, UBA52, UBASH3A, UBB, UBC, UBD, UBE2B, UBE2I, UBE2N, UBE2O, UBE3A, UBQLN1, UBR1, UBR2, UBR5, UCHL1, UCHL5, UCN,
UCN2, UCN3, UCP2, UFL1, UFM1, UFSP2, ULK1, ULK3, ULK4, UNC13A, UNC13B, UNC5B, UNC5CL, UQCC2, URI1, USP15, USP17L2, USP18, USP20, USP33, USP34, USP46, USP47, UTS2, VAMP2,
VAMP3, VAMP7, VAMP8, VANGL2, VAPA, VASN, VAV1, VAV2, VAV3, VDAC2, VEGFA, VEGFC, VIP, VNN1, VRK2, VRK3, VSIR, VTN, VWA2, VWC2, VWC2L, VWCE, WFS1, WIF1, WLS,
WNK2, WNT1, WNT10B, WNT11, WNT16, WNT2, WNT2B, WNT3A, WNT4, WNT5A, WNT5B, WNT7A, WNT7B, WNT8A, WNT8B, WNT9A, WTIP, WWC1, WWC2, WWC3, WWOX, WWTR1, XBP1, XDH, XIAP,
XPO1, YAP1, YBX3, YWHAB, YWHAE, YWHAG, YWHAH, YWHAQ, YWHAZ, ZAP70, ZBED3, ZBP1, ZC3HC1, ZDHHC13, ZDHHC17, ZEB1, ZEB2, ZFAND6, ZFP91, ZFYVE28, ZFYVE9, ZGPAT, ZIC1, ZMYND11, ZNF205,
ZNF366, ZNF385A, ZNF423, ZNF536, ZNF622, ZNF675, ZNF703, ZNRF3, ZP3, ZRANB1, ZSWIM2

Link: http://amigo.geneontology.org/amigo/term/GO:0023051
